Relations of Homo sapiens TSHR in curated interaction databases, through Pathway Commons

TSHR interacts with ACTB (IntAct/BioGRID) [PMID 28298427]; ADGRG1 (BioGRID) [PMID 33961781]; ADORA1 (IntAct/BioGRID) [PMID 28298427]; ADRB2 (BioGRID) [PMID 24561123]; ART5 (BioGRID) [PMID 33961781]; ASPHD1 (IntAct/BioGRID) [PMID 28298427]; BNIP1 (IntAct/BioGRID) [PMID 28298427]; BORA (IntAct/BioGRID) [PMID 26186194, 28514442, 33961781]; CALR (BIND/BioGRID/HPRD) [PMID 12383251]; CAMK2D (BioGRID) [PMID 26186194]; CANX (BIND/BioGRID/HPRD) [PMID 12383251]; CD81 (IntAct/BioGRID) [PMID 28298427]; CDC42EP1 (BioGRID) [PMID 33961781]; CHMP4B (BioGRID) [PMID 31586073]; CHRNA5 (BioGRID) [PMID 33961781]; COMMD4 (BioGRID) [PMID 33961781]; CRADD (IntAct/BioGRID) [PMID 28298427]; CRELD2 (BioGRID) [PMID 33961781]; CSPG4 (BioGRID) [PMID 33961781]; ERAL1 (BioGRID) [PMID 33961781]; ERFE (BioGRID) [PMID 33961781]; ESRP2 (BioGRID) [PMID 33961781]; FBXO7 (BioGRID) [PMID 26186194, 33961781]; FGFR1 (BioGRID) [PMID 33961781]; FLNB (BioGRID/HPRD) [PMID 8327473].
TSHR interacts with FN1 (BioGRID/HPRD) [PMID 11981027]; GNA11 (HPRD) [PMID 8552586, 9099903, 17891229]; GNA12 (HPRD) [PMID 8552586, 9099903, 17891229]; GNA13 (HPRD) [PMID 8552586, 9099903, 17891229]; GNAI1 (HPRD) [PMID 8552586, 9099903, 17891229]; GNAI2 (HPRD) [PMID 8552586, 9099903, 17891229]; GNAI3 (HPRD) [PMID 8552586, 9099903, 17891229]; GNAO1 (HPRD) [PMID 8552586, 9099903, 17891229]; GNAQ (HPRD) [PMID 8188646, 8552586, 9099903, 17891229]; GNAS (HPRD) [PMID 8552586, 9099903, 9525885, 17891229]; GOLGA2 (BioGRID) [PMID 26186194]; HNRNPA1 (IntAct/BioGRID) [PMID 28298427]; HSPA5 (BIND/BioGRID/HPRD) [PMID 12383251, 33961781]; IQGAP2 (BioGRID) [PMID 26186194]; ITGA7 (BioGRID) [PMID 33961781]; ITPA (IntAct/BioGRID) [PMID 26186194, 28514442, 33961781]; JAG2 (BioGRID) [PMID 33961781]; JAK1 (BioGRID/HPRD) [PMID 10809230]; JAK2 (BioGRID/HPRD) [PMID 10809230]; JPH3 (IntAct/BioGRID) [PMID 28298427]; LAMA3 (IntAct/BioGRID) [PMID 26186194, 28514442, 33961781]; LAMB1 (BioGRID) [PMID 33961781]; LAMB2 (BioGRID) [PMID 33961781]; LAMC1 (BioGRID) [PMID 33961781]; LHCGR (HPRD) [PMID 1651314].
TSHR interacts with LMAN2L (BioGRID) [PMID 33961781]; MAN2B2 (BioGRID) [PMID 33961781]; MID1IP1 (IntAct/BioGRID) [PMID 28298427]; MLF1 (IntAct/BioGRID) [PMID 28514442, 33961781]; MOCOS (IntAct/BioGRID) [PMID 26186194, 28514442, 33961781]; MOG (IntAct/BioGRID) [PMID 28298427]; NEU1 (BioGRID) [PMID 33961781]; NGLY1 (BioGRID) [PMID 33961781]; NOMO1 (BioGRID) [PMID 33961781]; OAF (BioGRID) [PMID 33961781]; OS9 (BioGRID) [PMID 33961781]; PC (IntAct/BioGRID) [PMID 26186194, 28514442]; PCSK6 (BioGRID) [PMID 33961781]; PIK3R1 (BioGRID/HPRD) [PMID 11588145, 12668683, 15062572]; PLXNB2 (BioGRID) [PMID 33961781]; POLD3 (BioGRID) [PMID 33961781]; POMK (BioGRID) [PMID 33961781]; POTEF (IntAct/BioGRID) [PMID 26186194, 28514442, 33961781]; PTDSS1 (IntAct/BioGRID) [PMID 28298427]; PTK7 (BioGRID) [PMID 26186194, 33961781]; PVR (BioGRID) [PMID 33961781]; RABAC1 (HPRD) [PMID 14604818]; RHOT2 (BioGRID) [PMID 33961781]; RUNDC3A (IntAct/BioGRID) [PMID 28298427]; SALL2 (BioGRID) [PMID 26186194].
TSHR interacts with SAMD1 (BioGRID) [PMID 26186194]; SCO2 (BioGRID) [PMID 33961781]; SCRIB (BIND/IntAct/BioGRID) [PMID 15775968]; SPSB3 (BioGRID) [PMID 33961781]; STAT3 (BioGRID/HPRD) [PMID 10809230]; STIL (BioGRID) [PMID 26186194]; SYT1 (IntAct/BioGRID) [PMID 28298427]; TCP11L1 (BioGRID) [PMID 33961781]; TIMP1 (BioGRID) [PMID 33961781]; TMCO3 (IntAct/BioGRID) [PMID 28298427]; TMEM119 (IntAct/BioGRID) [PMID 28298427]; TMEM132A (BioGRID) [PMID 33961781]; TRMT44 (BioGRID) [PMID 26186194, 33961781]; TSHB (HPRD) [PMID 2558651, 6138364, 8626810, 12960016, 15650352, 18606720 and 2 more]; TUBA1A (BioGRID) [PMID 26186194, 33961781]; TUBA4A (IntAct/BioGRID) [PMID 28514442]; TUBB (BioGRID) [PMID 33961781]; TUBB4A (BioGRID) [PMID 33961781]; TUBB8 (BioGRID) [PMID 33961781]; ZNG1A (BioGRID) [PMID 26186194, 33961781].